Term: factor V deficiency
Species: Homo sapiens
Database: DISEASES (Jensen lab), knowledge channel; confidence from 1 to 5
Description: A deficiency of blood coagulation factor V (known as proaccelerin or accelerator globulin or labile factor) leading to a rare hemorrhagic tendency known as Owren's disease or parahemophilia. It varies greatly in severity. Factor V deficiency is an autosomal recessive trait. (Dorland, 27th ed)
Identifier: DOID:2216
Synonyms: Factor V Deficiencies; hereditary hypoproaccelerinaemia; labile deficiency; labile factor deficiencies; Labile Factor Deficiency; LOW FACTOR V
Parent terms: is a autosomal recessive disease; is a hemorrhagic disease; is a Inherited Blood Coagulation Disease; is a Coagulation Protein Disorders

Genes annotated directly (1):
- F5 (coagulation factor V): confidence 5, MedlinePlus
